# negative regulation of keratinocyte migration

Organism: Homo sapiens
Source: miEAA, miRPathDB GO Biological process mature

microRNAs (1):
- hsa-miR-193b-3p
